# peptide metabolic process

Organism: Xenopus tropicalis
Source: Gene Ontology annotations
Aspect: biological process
Evidence codes: IBA biological aspect of ancestor; IEA electronic annotation

The chemical reactions and pathways involving peptides, compounds of two or more amino acids where the alpha carboxyl group of one is bound to the alpha amino group of another.

Genes annotated directly (1):
- pam (peptidylglycine alpha-amidating monooxygenase): acts upstream of or within, IEA

Genes annotated directly: involved in, IBA (5):
cpd, cpe, cpm, cpn1, cpz

Shown not to apply (1):
- aebp1 (AE binding protein 1): involved in, IBA

Further genes annotated to more specific terms (19):
- gclc (glutamate-cysteine ligase, catalytic subunit)
- lancl1 (LanC like glutathione S-transferase 1)
- ggt1 (gamma-glutamyltransferase 1)
- ide (insulin degrading enzyme)
- gclm (glutamate-cysteine ligase, modifier subunit)
- bdh2 (3-hydroxybutyrate dehydrogenase 2)
- enpep (glutamyl aminopeptidase)
- lancl3 (LanC like family member 3)
- lancl2 (LanC like glutathione S-transferase 2)
- trhde (thyrotropin releasing hormone degrading enzyme)
- npepps (aminopeptidase puromycin sensitive)
- cpq (carboxypeptidase Q)
- lvrn (laeverin)
- erap1 (endoplasmic reticulum aminopeptidase 1)
- lta4h (leukotriene A4 hydrolase)
- anpep (alanyl aminopeptidase, membrane)
- lnpep (leucyl/cystinyl aminopeptidase)
- gss (glutathione synthetase)
- aasdh (aminoadipate-semialdehyde dehydrogenase)

Identifier: GO:0006518
Synonyms: peptide metabolism
Parent terms: is a metabolic process
Child terms with annotated genes: peptide modification (5); peptide biosynthetic process (5); peptide catabolic process (10)
